snoRNA localization
Gallus gallus, Gene Ontology annotations

Any process in which small nucleolar RNA is transported to, or maintained in, a specific location.

Identifier: GO:0048254
Synonyms: establishment and maintenance of snoRNA localization; small nucleolar RNA localization; snoRNA localisation
Parent terms: is a RNA localization
Aspect: biological process
Evidence codes: IEA electronic annotation

Genes annotated directly (2):
- NOP58 (NOP58 ribonucleoprotein): involved in, IEA
- ZNHIT6 (zinc finger HIT-type containing 6): involved in, IEA
